PRDM10 (PR/SET domain 10)
Homo sapiens, ChEA3, ARCHS4 co-expression library

Content: the 300 genes whose expression follows the factor's most closely across public RNA-seq samples

Co-expressed genes (300):
NLRP13, NLRP4, TUBB8B, ACCSL, NLRP9, ACTL8, WEE2, TUBB8P7, KPNA7, TUBB7P, GDF9, PADI6, ZNF840P, TUBBP5, EBLN1, DNMT1, GEMIN5, ZP2, TRIM77, ZP4, BMP15, OOEP, ZAR1L, CFAP58, IZUMO1R,
TUBB8P10, TPRXL, OOSP2, BTG4, TUBB8, PROSER1, NLRP11, IGHEP1, FAM220A, BCL2L10, REC114, OR4M1, DPPA3, TUBB8P9, TUBB8P4, OR8G5, DPPA5, EIF4A3P1, NCAPD2P1, BOD1, OR7E22P, SUPT20HL2, TRIM77BP, PABPN1L, HNRNPA1P8,
GARIN2, TCL1A, IPO8, NLRP5, ADAD1, TRAV8-7, MKRN6P, FIGLA, PRM1, ZP3, PCP4L1, OR7E104P, H1-1, KHDC3L, FAM209A, RNF38, ZC2HC1B, SSU72L3, DLGAP5, TENT4A, TRIM42, DPPA3P2, TUBB8P6, OOSP1, FAM13A,
UHRF1, H1-8, ZAR1, ODF1, PRM2, SAXO1, MTMR3, GPR39, HSF2BP, SH2D4A, USP2, AURKA, MICAL2, OR10C1, TXNDC2, TNP1, SPDYC, GNA14, PTTG1, MTND6P8, SPATA31D5P, KDM1B, GTF2A1L, TUBB8P8, TET3,
CNBD1, ARMC2, TMCO5B, RABGEF1, AKAP1, TECTA, OTX2, PAIP1, TRMT5, MOS, LELP1, ABCC6P1, TUBB8P11, SVOPL, LRRC52, TCF20, CCDC54, DCDC2C, OR1N1, ALMS1, OR7E156P, BPIFA3, SMKR1, OR7E110P, NBPF4,
GOLGA6D, POLR1HASP, GARIN6, DBIL5P, TAS2R13, SRRM5, SPANXN5, CCN6, SPATA3, GOLGA6L22, DEFB118, SMCP, HLA-F, SPATA31F1, CABS1, ZSWIM3, PRR30, GOLGA6L2, SPATA31C2, UNC13C, SLC6A5, TBC1D28, RPL23AP67, HOMER2P1, GIGYF2,
CPAP, SPATA31D1, GTF2IP20, TPPP2, ZNF215, TSSK2, KCNK9, PCNA, DNAJB8, TBC1D3F, SPATA31A1, GARIN3, TBC1D3B, AKAP4, RPL23AP68, HOMER2P2, UNKL, TBC1D3P1, SOHLH2, KIF2B, GOLGA6L5P, FSCB, GTSF1L, GOLGA6B, JARID2,
CIMAP1D, TCP11, GOLGA6L10, PCSK4, MARCHF11, ACSBG2, TMCO2, SPATA31A3, DUSP21, FAM187B, GOLGA6L7, VN1R32P, OR1N2, GARIN5B, TDRD1, CCDC196, SPZ1, GNPATP, MTCO3P39, ZIM2, GARIN1B, CUL5, CCNB3, PKD1L3, CFAP144P1,
UBQLNL, SPATA31D3, RNF34, FUCA1P1, RNF151, TPD52L3, GTF2IP12, USP44, UBQLN3, H1-7, DCDC2, ADAM6, PDE8B, TLE6, MEX3C, GOLGA6L3P, OR7E29P, ARB2BP, SPPL2C, PRM3, ACTRT2, OR7E101P, SLC38A8, NAA11, CCDC27,
STAG3, SASS6, LPGAT1, ESRP1, ZC3H7A, TACC3, TBC1D3G, MSRA, OR7E93P, TSSK1B, TRIP12, ACTL7B, DEPDC7, ZC3H18, SKOR1, HMGB4, LRRIQ4, OR51A8P, SPATA32, TBC1D3P2, FAM228A, SEMG2, RAD21L1, CKAP5, GOLGA6A,
GOLGA6L6, CCDC63, EP300, FNDC8, SPATA31C1, GOLGA6C, CHAF1A, ELOCP4, IGHD1-1, IGHD1-14, IGHD1-20, IGHD1-26, IGHD1-7, IGHD1OR15-1A, IGHD1OR15-1B, IGHD2-21, IGHD4-11, IGHD4-17, IGHD4-23, IGHD4-4, IGHD4OR15-4A, IGHD4OR15-4B, IGHD5-12, IGHD5-18, IGHD5-24,
IGHD5-5, IGHD5OR15-5A, IGHD5OR15-5B, IGHD6-13, IGHD6-19, IGHD6-25, IGHD6-6, IGHD7-27, IGHVIII-22-2, TRBD1, TRDD1, TRDD2, TRDD3, NMTRS-TGA3-1, TRIM60P10Y, OR4F2P, KRTAP5-14P, IGHD3OR15-3A, IGHD3OR15-3B, TSPY21P, ALG1L15P, BPGM, TICRR, GOLGA8F, ELOCP13
